microRNA: rno-miR-881-5p
Species: Rattus norvegicus
Database: miRDB v6.0
Method: targets predicted by MirTarget, scored from 50 to 100; a score above 80 is most likely real

Predicted targets, score 80 to 90 (52):
- Ak5 (adenylate kinase 5)
- Akr7a2 (aldo-keto reductase family 7, member A2)
- Armcx2 (armadillo repeat containing, X-linked 2)
- Atg4a (autophagy related 4A, cysteine peptidase)
- B3galt2 (Beta-1,3-galactosyltransferase 2)
- B3gnt8 (UDP-GlcNAc:betaGal beta-1,3-N-acetylglucosaminyltransferase 8)
- C14h5orf52 (similar to human chromosome 5 open reading frame 52)
- Casp7 (caspase 7)
- Cer1 (cerberus 1, DAN family BMP antagonist)
- Copb1 (coat protein complex I subunit beta 1)
- Cpne4 (copine 4)
- Cpsf6 (cleavage and polyadenylation specific factor 6)
- Dhx32 (DEAH-box helicase 32 (putative))
- Enc1 (ectodermal-neural cortex 1)
- Fam168b (family with sequence similarity 168, member B)
- Fbxo33 (F-box protein 33)
- Fnip1 (folliculin interacting protein 1)
- Gap43 (growth associated protein 43)
- Gstt2 (glutathione S-transferase theta 2)
- H6pd (hexose-6-phosphate dehydrogenase (glucose 1-dehydrogenase))
- Igsf1 (immunoglobulin superfamily, member 1)
- Il22ra2 (interleukin 22 receptor subunit alpha 2)
- Kcnc2 (potassium voltage-gated channel subfamily C member 2)
- Lamp3 (lysosome associated membrane protein 3)
- Lgr4 (leucine-rich repeat-containing G protein-coupled receptor 4)
- Maff (MAF bZIP transcription factor F)
- Mapk14 (mitogen activated protein kinase 14)
- Mepe (matrix extracellular phosphoglycoprotein)
- Mlf1 (myeloid leukemia factor 1)
- Mtss1 (MTSS I-BAR domain containing 1)
- Naa30 (N(alpha)-acetyltransferase 30, NatC catalytic subunit)
- Ndufc2 (NADH:ubiquinone oxidoreductase subunit C2)
- Palmd (palmdelphin)
- Pcgf3 (polycomb group ring finger 3)
- Pdia5 (protein disulfide isomerase family A, member 5)
- Pla2g2e (phospholipase A2, group IIE)
- Ppp4r3b (protein phosphatase 4, regulatory subunit 3B)
- Psph (phosphoserine phosphatase)
- Ptprn2 (protein tyrosine phosphatase, receptor type N2)
- Spag9 (sperm associated antigen 9)
- Spon1 (spondin 1)
- Spry1 (sprouty RTK signaling antagonist 1)
- Taf2 (TATA-box binding protein associated factor 2)
- Tbpl1 (TATA-box binding protein like 1)
- Tmem243 (transmembrane protein 243)
- Trub1 (TruB pseudouridine synthase family member 1)
- Ube3a (ubiquitin protein ligase E3A)
- Usp31 (ubiquitin specific peptidase 31)
- Uxs1 (UDP-glucuronate decarboxylase 1)
- Wwc2 (WW and C2 domain containing 2)
- Zfp423 (zinc finger protein 423)
- Zfr (zinc finger RNA binding protein)

Predicted targets, score 90 to 100 (34):
- Cav2 (caveolin 2)
- Slc18a2 (solute carrier family 18 member A2)
- Nfat5 (nuclear factor of activated T-cells 5)
- Tmem109 (transmembrane protein 109)
- Ppp1r1c (protein phosphatase 1, regulatory (inhibitor) subunit 1C)
- Kif23 (kinesin family member 23)
- Bcor (BCL6 co-repressor)
- Chlsn (cholesin)
- Eif4a1 (eukaryotic translation initiation factor 4A1)
- Cdk19 (cyclin-dependent kinase 19)
- Cbfb (core-binding factor subunit beta)
- Impdh1 (inosine monophosphate dehydrogenase 1)
- Actn3 (actinin alpha 3)
- Dkk1 (dickkopf WNT signaling pathway inhibitor 1)
- Mfsd6 (major facilitator superfamily domain containing 6)
- Mob1b (MOB kinase activator 1B)
- Npl (N-acetylneuraminate pyruvate lyase)
- Rap2c (RAP2C, member of RAS oncogene family)
- Atp5mg (ATP synthase membrane subunit G)
- Esd (esterase D)
- Lamc1 (laminin subunit gamma 1)
- Thoc2 (THO complex subunit 2)
- Mettl6 (methyltransferase 6, tRNA N3-cytidine)
- Slc25a51 (solute carrier family 25, member 51)
- Runx2 (RUNX family transcription factor 2)
- Slitrk5 (SLIT and NTRK-like family, member 5)
- Pfn1 (profilin 1)
- Ogt (O-linked N-acetylglucosamine (GlcNAc) transferase)
- Ppp2r1b (protein phosphatase 2 scaffold subunit A beta)
- Ostm1 (osteoclastogenesis associated transmembrane protein 1)
- Hint3 (histidine triad nucleotide binding protein 3)
- Homer1 (homer scaffold protein 1)
- Hspa4 (heat shock protein family A (Hsp70) member 4)
- Ogfr (opioid growth factor receptor)
